Organism: Homo sapiens
Source: Harmonizome dataset DisGeNET Gene-Disease Associations
Set type: disease
Association: gene-disease associations curated from genetic association studies
Measurement: genetic association by data aggregation from genome-wide association and other genetic association studies

Genes (9):
- BCL2 (BCL2 apoptosis regulator)
- CD274 (CD274 molecule)
- CDH17 (cadherin 17)
- CDX2 (caudal type homeobox 2)
- ERBB2 (erb-b2 receptor tyrosine kinase 2)
- KRT20 (keratin 20)
- LIAT1 (ligand of ATE1)
- MTHFR (methylenetetrahydrofolate reductase)
- UCP3 (uncoupling protein 3)

Set: Gastrointestinal Adenocarcinoma
Link: https://www.disgenet.org/browser/0/1/0/C4552318
